Organism: Saccharomyces cerevisiae S288C
Source: Saccharomyces Genome Database phenotype annotations

Genes whose perturbation gives this phenotype (3):
- HOG1 (mitogen-activated protein kinase HOG1): null, systematic mutation set, low pH (ph 4.5) PMID:17620418
- PDR12 (ATP-binding cassette multidrug transporter PDR12): null, classical genetics PMID:18030745
- WAR1 (War1p): null, classical genetics PMID:18030745

Phenotype: resistance to chemicals: decreased (acetate)
Parent terms: is a resistance to chemicals: decreased
